# resistance to 5-fluorouracil

Organism: Schizosaccharomyces pombe
Source: PomBase single-locus phenotype annotations

An increased chemical resistance phenotype observed in the vegetative growth phase of the life cycle in which cells grow in the presence of a higher concentration of 5-fluorouracil than normal.

Genes whose perturbation gives this phenotype (32):
- vps36 (ESCRT-II subunit protein VPS36): vps36delta (deletion, cell growth assay) PMID:29856841
- sec2302 (COPII cargo receptor subunit Sec23b): sec2302delta (deletion, microscopy) PMID:27255861
- SPOM_SPBC19G7.04 (protein-DNA covalent cross-linking repair protein): SPBC19G7.04delta (deletion, microscopy) PMID:27255861
- SPOM_SPAC1B3.01C (uracil phosphoribosyltransferase): SPAC1B3.01cdelta (deletion, microscopy) PMID:27255861
- iec3 (Ino80 complex subunit Iec3): iec3delta (deletion, cell growth assay) PMID:37445861
- ccr4 (CCR4-Not complex subunit Ccr4): ccr4delta (deletion, cell growth assay) PMID:37445861
- ada1 (adenosine deaminase Ada1): ada1delta (deletion, cell growth assay) PMID:37445861
- vps25 (ESCRT-II subunit protein VPS25): vps25delta (deletion, cell growth assay) PMID:29856841
- hap2 (Ino80 complex subunit): hap2delta (deletion, cell growth assay) PMID:37445861
- ppx1 (exopolyphosphatase): ppx1delta (deletion, cell growth assay) PMID:37445861
- nth1 (DNA endonuclease III): nth1delta (deletion, microscopy) PMID:27255861
- fur4 (plasma membrane uracil transmembrane transporter): fur4delta (deletion, cell growth assay) PMID:26536126; fur4delta (deletion, cell growth assay) PMID:9730284
- urk1 (uridine kinase/uracil phosphoribosyltransferase): urk1delta (deletion, microscopy) PMID:27255861
- sst4 (ESCRT 0 complex subunit sst4): sst4delta (deletion, cell growth assay) PMID:29856841
- ies2 (Ino80 complex subunit Ies2): ies2delta (deletion, cell growth assay) PMID:37445861
- vps20 (ESCRT-III subunit protein VPS20): vps20delta (deletion, cell growth assay) PMID:29856841
- SPOM_SPAP27G11.16 (uncharacterized protein): SPAP27G11.16delta (deletion, microscopy) PMID:27255861
- ptn1 (phosphatidylinositol-3,4,5-trisphosphate3-phosphatase Ptn1): ptn1delta (deletion, microscopy) PMID:27255861
- tre1 (Transferrin receptor-like protease Tre1): tre1delta (deletion, microscopy) PMID:27255861
- ies4 (Ino80 complex subunit Ies4): ies4delta (deletion, cell growth assay) PMID:37445861
- vps32 (ESCRT-III subunit protein Vps32): vps32delta (deletion, cell growth assay) PMID:29856841
- nht1 (Ino80 complex HMG box subunit Nht1): nht1delta (deletion, cell growth assay) PMID:37445861
- pmd1 (leptomycin transmembrane transporter Pmd1): pmd1delta (deletion, cell growth assay) PMID:37445861
- did4 (ESCRT-III subunit protein DID4): did4delta (deletion, cell growth assay) PMID:29856841
- sds21 (serine/threonine protein phosphatase PP1 catalytic subunit Sds21): sds21delta (deletion, microscopy) PMID:27255861
- nrm1 (protein nrm1): nrm1delta (deletion, cell growth assay) PMID:37445861
- iph1 (metallopeptidase): iph1delta (deletion, microscopy) PMID:27255861
- yox1 (MBF complex corepressor Yox1): yox1delta (deletion, cell growth assay) PMID:37445861
- iqw1 (WD repeat-containing protein): iqw1delta (deletion, microscopy) PMID:27255861
- iec1 (Ino80 complex subunit Iec1): iec1delta (deletion, cell growth assay) PMID:37445861
- dot2 (ESCRT-II subunit protein Dot2): dot2delta (deletion, Chromatin immunoprecipitation experiment) PMID:29856841
- mrpl39 (mitochondrial ribosomal protein subunit bL33m): mrpl39delta (deletion, microscopy) PMID:27255861

Identifier: FYPO:0001986
Synonyms: resistance to 5-fluorouracil during vegetative growth; resistance to 5-FU; resistant to 5-fluorouracil
Parent terms: is a increased resistance to chemical during vegetative growth
